MAP3K10 (mitogen-activated protein kinase kinase kinase 10)
Homo sapiens, KEA3, Cheng.PPI library

Content: binding partners compiled by Cheng and colleagues

Interacting proteins (27):
- NEUROD1 (neuronal differentiation 1)
- DNM1L (dynamin 1L)
- YWHAE (tyrosine 3-monooxygenase/tryptophan 5-monooxygenase activation protein epsilon)
- CEACAM1 (CEA cell adhesion molecule 1)
- SH3RF1 (SH3 domain containing ring finger 1)
- CLTC (clathrin heavy chain)
- KIF17 (kinesin family member 17)
- CDC42 (cell division cycle 42)
- HGS (hepatocyte growth factor-regulated tyrosine kinase substrate)
- ABL2 (ABL proto-oncogene 2, non-receptor tyrosine kinase)
- CNKSR1 (connector enhancer of kinase suppressor of Ras 1)
- GARS1 (glycyl-tRNA synthetase 1)
- DNM1 (dynamin 1)
- TUBB (tubulin beta class I)
- MAPK8IP2 (mitogen-activated protein kinase 8 interacting protein 2)
- KIF3B (kinesin family member 3B)
- HTT (huntingtin)
- COPS2 (COP9 signalosome subunit 2)
- MAP2K4 (mitogen-activated protein kinase kinase 4)
- KIFAP3 (kinesin associated protein 3)
- DLG4 (discs large MAGUK scaffold protein 4)
- PHB1 (prohibitin 1)
- RAC1 (Rac family small GTPase 1)
- MAP3K21 (mitogen-activated protein kinase kinase kinase 21)
- KIF3A (kinesin family member 3A)
- RACGAP1 (Rac GTPase activating protein 1)
- HPCA (hippocalcin)
